# pdgfra

Organism: Homo sapiens
Source: Harmonizome dataset GeneRIF Biological Term Annotations
Set type: biological term
Association: gene-biological term associations from literature-supported statements describing functions of genes
Measurement: association by literature curation

platelet-derived growth factor receptor, alpha polypeptide. This gene encodes a cell surface tyrosine kinase receptor for members of the platelet-derived growth factor family. These growth factors are mitogens for cells of mesenchymal origin. The identity of the growth factor bound to a receptor monomer determines whether the functional receptor is a homodimer or a heterodimer, composed of both platelet-derived growth factor receptor alpha and beta polypeptides. Studies suggest that this gene plays a role in organ development, wound healing, and tumor progression. Mutations in this gene have been associated with idiopathic hypereosinophilic syndrome, somatic and familial gastrointestinal stromal tumors, and a variety of other cancers. [provided by RefSeq, Mar 2012] (NCBI Entrez Gene Database, 5156)

Genes (28):
- ALK (ALK receptor tyrosine kinase)
- FGFR1 (fibroblast growth factor receptor 1)
- NCAM1 (neural cell adhesion molecule 1)
- FGFR2 (fibroblast growth factor receptor 2)
- NPM1 (nucleophosmin 1)
- VEGFA (vascular endothelial growth factor A)
- GATA6 (GATA binding protein 6)
- CHIC2 (cysteine rich hydrophobic domain 2)
- CIC (capicua transcriptional repressor)
- BRAF (B-Raf proto-oncogene, serine/threonine kinase)
- PDGFRA (platelet derived growth factor receptor alpha)
- KIT (KIT proto-oncogene, receptor tyrosine kinase)
- ABL1 (ABL proto-oncogene 1, non-receptor tyrosine kinase)
- EGFR (epidermal growth factor receptor)
- MIR146A (microRNA 146a)
- MIR146B (microRNA 146b)
- KIF5B (kinesin family member 5B)
- PDGFRB (platelet derived growth factor receptor beta)
- KDR (kinase insert domain receptor)
- FLT1 (fms related receptor tyrosine kinase 1)
- FIP1L1 (factor interacting with PAPOLA and CPSF1)
- FGF2 (fibroblast growth factor 2)
- PDGFA (platelet derived growth factor subunit A)
- DOCK1 (dedicator of cytokinesis 1)
- CHGA (chromogranin A)
- E2F1 (E2F transcription factor 1)
- MTOR (mechanistic target of rapamycin kinase)
- SYP (synaptophysin)
